microRNA set: Pancreatic diseases
Species: Homo sapiens
Database: miEAA, MNDR precursor

microRNAs (2):
hsa-let-7b hsa-mir-495
